Organism: Caenorhabditis elegans
Source: WormEnrichr library Anatomic Associations WormBase 2018
Set type: genes associated with an anatomical structure

Genes (54):
- aho-3 (Alpha/beta hydrolase domain-containing protein aho-3)
- bra-1 (MYND-type domain-containing protein)
- cank-26 (Cilia- and flagella-associated protein 157)
- ceh-14 (LIM/homeobox protein ceh-14)
- cng-3 (Cyclic nucleotide-binding domain-containing protein)
- crh-1 (CREB homolog crh-1)
- dac-1 (Dachshund homolog dac-1)
- daf-25 (Dauer abnormal formation protein 25)
- dbl-1 (Protein dbl-1)
- dgk-3 (putative diacylglycerol kinase 3)
- dkf-2 (Serine/threonine-protein kinase dkf-2)
- dyf-11 (TRAF3-interacting protein 1)
- eat-4 (Major facilitator superfamily (MFS) profile domain-containing protein;putative vesicular glutamate transporter eat-4)
- egl-2 (Potassium voltage-gated channel protein eag)
- flp-6 (QQDSEVEREMM)
- gcy-18 (Receptor-type guanylate cyclase gcy-18)
- gcy-23 (Receptor-type guanylate cyclase gcy-23)
- gcy-29 (Receptor-type guanylate cyclase gcy-29)
- gcy-8 (Receptor-type guanylate cyclase gcy-8)
- gpc-1 (Guanine nucleotide-binding protein subunit gamma)
- inx-19 (Innexin-19)
- kin-29 (Serine/threonine-protein kinase kin-29)
- lin-4 (ncRNA)
- mapk-15 (Mitogen-activated protein kinase 15)
- mir-791 (miscRNA)
- msi-1 (RNA-binding protein Musashi homolog 1)
- ncs-1 (Neuronal calcium sensor 1)
- nhr-36 (Nuclear hormone receptor E75)
- nhr-38 (Nuclear receptor domain-containing protein)
- nlp-21 (Neuropeptide-Like Protein)
- nlp-7 (Neuropeptide-like protein 7)
- nphp-1 (Nephrocystin-1-like protein)
- ntc-1 (Nematocin)
- oig-8 (Ig-like domain-containing protein)
- pde-1 (Phosphodiesterase;putative 3',5'-cyclic phosphodiesterase pde-1)
- pde-2 (putative 3',5'-cyclic phosphodiesterase pde-2)
- pde-5 (putative 3',5'-cyclic phosphodiesterase pde-5)
- pkc-1 (Protein kinase C;Protein kinase C-like 1B)
- pkc-2 (Protein kinase C;Protein kinase C-like 2)
- plc-1 (1-phosphatidylinositol 4,5-bisphosphate phosphodiesterase epsilon-1;Phosphoinositide phospholipase C)
- pnc-1 (nicotinamidase)
- shn-1 (Protein shank)
- spin-3 (Major facilitator superfamily (MFS) profile domain-containing protein)
- srab-4 (Serpentine Receptor, class AB (Class A-like))
- srtx-1 (G-protein coupled receptors family 1 profile domain-containing protein)
- tax-2 (Cyclic nucleotide-binding domain-containing protein)
- tax-6 (Serine/threonine-protein phosphatase 2B catalytic subunit)
- tba-9 (Tubulin alpha chain)
- tbb-4 (Tubulin beta-4 chain)
- ttx-1 (Homeobox protein ttx-1)
- ttx-7 (Inositol monophosphatase ttx-7)
- ugt-50 (Putative UDP-glucuronosyltransferase ugt-50;UDP-glucuronosyltransferase;glucuronosyltransferase)
- Y55D5A.1 (Mediator complex subunit 8)
- zig-5 (Zwei Ig domain protein zig-5)

Gene set: AFDR(WBbt:0003991)
